Organism: Candida albicans SC5314
Source: Candida Genome Database phenotype annotations

Genes whose perturbation gives this phenotype (1):
- PHO4 (phosphate-sensing transcription factor): null, homozygous diploid, systematic mutation set PMID:27385340

Phenotype: chemical compound accumulation: decreased (polyphosphates)
Parent terms: is a chemical compound accumulation: decreased
